# Purpura

Organism: Homo sapiens
Source: DisGeNET, all sources
Class: Disease or Syndrome

Score 0.1 to 0.3 (50):
- CTLA4 (cytotoxic T-lymphocyte associated protein 4)
- PTPN22 (protein tyrosine phosphatase non-receptor type 22)
- ACP5 (acid phosphatase 5, tartrate resistant)
- ARVCF (ARVCF delta catenin family member)
- C2 (complement C2)
- C4A (complement C4A (Chido/Rodgers blood group))
- CALR (calreticulin)
- CD19 (CD19 molecule)
- MS4A1 (membrane spanning 4-domains A1)
- CD81 (CD81 molecule)
- COMT (catechol-O-methyltransferase)
- CR2 (complement C3d receptor 2)
- GP1BA (glycoprotein Ib platelet subunit alpha)
- GP1BB (glycoprotein Ib platelet subunit beta)
- GP9 (glycoprotein IX platelet)
- CFH (complement factor H)
- CFHR1 (complement factor H related 1)
- HLA-DPA1 (major histocompatibility complex, class II, DP alpha 1)
- HLA-DPB1 (major histocompatibility complex, class II, DP beta 1)
- ITGA2B (integrin subunit alpha 2b)
- ITGB3 (integrin subunit beta 3)
- JAK2 (Janus kinase 2)
- MPL (MPL proto-oncogene, thrombopoietin receptor)
- MVK (mevalonate kinase)
- MYD88 (MYD88 innate immune signal transduction adaptor)
- NFKB1 (nuclear factor kappa B subunit 1)
- NFKB2 (nuclear factor kappa B subunit 2)
- PRKCD (protein kinase C delta)
- PROC (protein C, inactivator of coagulation factors Va and VIIIa)
- PROS1 (protein S)
- PRTN3 (proteinase 3)
- RREB1 (ras responsive element binding protein 1)
- STIM1 (stromal interaction molecule 1)
- TBX1 (T-box transcription factor 1)
- TFR2 (transferrin receptor 2)
- HIRA (histone cell cycle regulator)
- UFD1 (ubiquitin recognition factor in ER associated degradation 1)
- TNFSF12 (TNF superfamily member 12)
- SEC24C (SEC24 homolog C, COPII component)
- SH2B3 (SH2B adaptor protein 3)
- CFHR3 (complement factor H related 3)
- TNFRSF13B (TNF receptor superfamily member 13B)
- ICOS (inducible T cell costimulator)
- ADA2 (adenosine deaminase 2)
- NLRC4 (NLR family CARD domain containing 4)
- ORAI1 (ORAI calcium release-activated calcium modulator 1)
- NLRP3 (NLR family pyrin domain containing 3)
- TNFRSF13C (TNF receptor superfamily member 13C)
- ARL6IP6 (ARF like GTPase 6 interacting protein 6)
- JMJD1C (jumonji domain containing 1C)

Score below 0.1, mostly text-mined (18):
HLA-DRB1, ADAMTS13, AGT, C4B, CAT, CP, CTNNB1, EDN1, GLUL, HLA-A, HLA-B, IL1B, IL6, MEFV, MET, MMP9, NPHS2, SMUG1

UMLS: C0034150
